Phenotype: Hydrometrocolpos
Species: Homo sapiens
Database: Human Phenotype Ontology gene annotations
Description: Hydrometrocolpos is an accumulation of uterine and vaginal secretions as well as menstrual blood in the uterus and vagina.
Identifier: HP:0030010
Parent terms: is a Abnormal vagina morphology

Genes with this phenotype in their diseases (29):
- ARL6 (ARF like GTPase 6): Bardet-Biedl syndrome (ORPHA:110, occasional)
- BBIP1 (BBSome interacting protein 1): Bardet-Biedl syndrome (ORPHA:110, occasional)
- BBS1 (Bardet-Biedl syndrome 1): Bardet-Biedl syndrome (ORPHA:110, occasional)
- BBS10 (Bardet-Biedl syndrome 10): Bardet-Biedl syndrome (ORPHA:110, occasional)
- BBS12 (Bardet-Biedl syndrome 12): Bardet-Biedl syndrome 12 (OMIM:615989, 1/2); Bardet-Biedl syndrome (ORPHA:110, occasional)
- BBS2 (Bardet-Biedl syndrome 2): Bardet-Biedl syndrome (ORPHA:110, occasional)
- BBS4 (Bardet-Biedl syndrome 4): Bardet-Biedl syndrome (ORPHA:110, occasional)
- BBS5 (Bardet-Biedl syndrome 5): Bardet-Biedl syndrome (ORPHA:110, occasional)
- BBS7 (Bardet-Biedl syndrome 7): Bardet-Biedl syndrome (ORPHA:110, occasional)
- BBS9 (Bardet-Biedl syndrome 9): Bardet-Biedl syndrome (ORPHA:110, occasional)
- CEP19 (centrosomal protein 19): Bardet-Biedl syndrome (ORPHA:110, occasional)
- CEP290 (centrosomal protein 290): Bardet-Biedl syndrome (ORPHA:110, occasional)
- CFAP418 (cilia and flagella associated protein 418): Bardet-Biedl syndrome (ORPHA:110, occasional)
- DYNC2LI1 (dynein cytoplasmic 2 light intermediate chain 1): short-rib thoracic dysplasia 15 with polydactyly (OMIM:617088)
- GLI3 (GLI family zinc finger 3): Pallister-Hall syndrome (ORPHA:672, very rare)
- IFT172 (intraflagellar transport 172): Bardet-Biedl syndrome (ORPHA:110, occasional)
- IFT27 (intraflagellar transport 27): Bardet-Biedl syndrome (ORPHA:110, occasional)
- IFT74 (intraflagellar transport 74): Bardet-Biedl syndrome (ORPHA:110, occasional)
- LZTFL1 (leucine zipper transcription factor like 1): Bardet-Biedl syndrome (ORPHA:110, occasional)
- MKKS (MKKS centrosomal shuttling protein): McKusick-Kaufman syndrome (OMIM:236700); Bardet-Biedl syndrome (ORPHA:110, occasional); McKusick-Kaufman syndrome (ORPHA:2473, very frequent)
- MKS1 (MKS transition zone complex subunit 1): Bardet-Biedl syndrome (ORPHA:110, occasional)
- NPHP1 (nephrocystin 1): Bardet-Biedl syndrome (ORPHA:110, occasional)
- SCAPER (S-phase cyclin A associated protein in the ER): Bardet-Biedl syndrome (ORPHA:110, occasional)
- SCLT1 (sodium channel and clathrin linker 1): Bardet-Biedl syndrome (ORPHA:110, occasional)
- SDCCAG8 (SHH signaling and ciliogenesis regulator SDCCAG8): Bardet-Biedl syndrome (ORPHA:110, occasional)
- TRIM32 (tripartite motif containing 32): Bardet-Biedl syndrome (ORPHA:110, occasional)
- TTC8 (tetratricopeptide repeat domain 8): Bardet-Biedl syndrome (ORPHA:110, occasional)
- WDPCP (WD repeat containing planar cell polarity effector): Bardet-Biedl syndrome (ORPHA:110, occasional)
- WT1 (WT1 transcription factor): Meacham syndrome (ORPHA:3097, frequent)
